Life stage: 132 min post first-cleavage Ce
Species: Caenorhabditis elegans
Database: WormBase development annotations
Description: The time period encompassing the 132nd minute post first cleavage at 20 Centigrade with respect to Sulston's lineage tree.
Identifier: WBls:0000243
Parent terms: is a occurrent; is a C. elegans life stage occurring during gastrulation; part of gastrulating embryo Ce

Genes expressed at this stage: WBPaper00040986 (52):
aptf-4, attf-2, B0310.2, cdc-5L, ceh-32, ceh-36, cnd-1, cwn-1, die-1, dve-1, egl-27, end-3, eor-1, F16B12.6, F38C2.7, fkh-4, glp-1, his-72, hlh-1, hlh-26, hmg-1.2, hmg-11, hnd-1, hsp-3, lin-13,
lin-39, lir-2, lsy-27, med-2, mep-1, mml-1, nhr-2, nhr-25, nhr-57, pal-1, pes-1, pha-4, ref-1, sdc-2, sdz-28, sdz-38, sea-1, skr-8, sma-9, tbx-11, tbx-35, tbx-37, tbx-38, tbx-8, tlp-1,
tps-2, ZK185.1
